# substantia propria of cornea development (GO:1903701)

Organism: Rattus norvegicus
Source: miEAA, GO Annotations indirect mature

microRNAs (1):
- rno-miR-200a-3p
